# cerebellum maturation

Organism: Homo sapiens
Source: Harmonizome dataset GO Biological Process Annotations 2015
Set type: biological process

A developmental process, independent of morphogenetic (shape) change, that is required for the cerebellum to attain its fully functional state. The cerebellum is the portion of the brain in the back of the head between the cerebrum and the pons. The cerebellum controls balance for walking and standing, modulates the force and range of movement and is involved in the learning of motor skills. (Gene Ontology, GO_0021590)

Genes (1):
CACNA1A

Link: http://amigo.geneontology.org/amigo/term/GO:0021590
